Gene list: GOBP_REGULATION_OF_TUBE_SIZE
Species: Mus musculus
Database: MSigDB 2026.2.Mm, GO biological process
Description: regulation of tube size
Exact source: GO:0035150

Members (208):
Mmp2, Kcna5, Adora2b, Htr1d, Avp, Ins2, Ptk2, Cyp2j5, Snta1, Trpa1, Lep, Adrb2, Scarb1, Hrh2, Ece1, Cav1, Abcc1, Tacr1, Icam1, Cd38, Wdr35, Npr3, Fga, Agtr1a, Irag1,
Adra1d, Sirt1, Sod3, Atp1a2, Edn2, Alox5, Trpm4, Ptger3, Bdkrb2, Add3, Htr1a, Gper1, Asic2, Svep1, Kng1, P2rx4, P2rx1, Ednra, Ren1, Rhoa, Hmgcr, Adm, Ptprm, Bloc1s6, Mkks,
Comp, Ahr, Cps1, Tnf, Mrgprd, Faah, Kcnma1, Mtnr1b, Ace, Tbxas1, Fgb, C3, Plekha7, Scnn1b, Map2k1, Htr2a, Itga1, Per2, Ptgs1, Grip2, Foxc2, Myl9, Rbfox2, Mgll, Itgb1bp1,
Klf2, Adra2c, Adora2a, Egfr, Avpr1b, Pecam1, Sod1, Rock1, Kdr, Kat2b, Oxgr1, Cftr, Adra2b, Adra1a, Kcnj8, Fgg, Itga4, Tgfbr3, S100a1, Slc8a1, Ednrb, Bmpr2, Gch1, Abcc9, Dock5,
Ext2, Vstm4, Ext1, Cacna1g, Itga9, P2ry1, Chrm3, Slc6a4, Trpv1, Cacna1c, Agtr1b, F2rl1, Drd5, Itgb1, Adora1, Ptpn11, Manf, Hif1a, Vegfa, Atg5, Adra1b, Htr2b, Uts2, Ucn, Dbh,
Fbn1, Htr2c, Serpinf2, Edn3, Grk2, Hrh1, Adrb1, Chga, Gja1, Adcyap1, Oxtr, Adcy6, F2r, Cx3cl1, Bbs2, Drd1, Avpr2, Adrb3, Pde5a, Arhgap42, Uts2r, Nos1, Smpd3, Agt, Gpx1,
Avpr1a, P2ry2, Zdhhc21, Mas1, Gclc, Rgs2, Cbs, Prkg1, Wnt9b, Tbxa2r, Stub1, Npy1r, Acta2, Klk1b1, Gclm, Casr, Apln, Pdgfb, Plod3, Kcnmb1, Ptgs2, Smtnl1, Ppard, Ptger2, Fam3a,
Akt1, G6pdx, Kng2, Pla2g6, Rap1gds1, Smad6, Sod2, Ptgir, Adra2a, Foxc1, Dusp5, Calhm5, Src, Htr1b, Calca, Htr7, Gja5, Agtr2, Atp2b1, Rock2, Dock4, Cysltr1, Shc1, Esr2, Nos3,
Scpep1, Abl1, Apoe, Mylk, Gucy1a1, Uts2b, Edn1, Ins1
